Transcription factor: NR1H3 (nuclear receptor subfamily 1 group H member 3)
Species: Homo sapiens
Database: ChEA3 tissue library, upper GI
Content: genes co-expressed with the factor in samples of this tissue

Co-expressed genes (300):
PDE4A, ZNF603P, MS4A6E, PKD1L2, C19orf84, RP3-341D10.1, KCNK13, DCANP1, RPL12P31, CTD-2396E7.7, EBI3, MTCO1P28, TCP1P1, AF228730.13, CTB-47B8.5, RP11-147K6.1, SOX5P1, TRPC5, MNDA, AOAH, TPT1P10, RPL30P7, SRMS, RPS7P12, RP11-501M7.1,
CTB-60B18.23, TIPE2, AC009091.1, MTND2P32, C3AR1, GPBAR1, CD74, HLA-DRB4, HLA-DPA1, RPL21P67, NUTM1, CD300A, LGMN, AC068657.2, RP11-480N24.4, RP11-24H1.1, RUBCNL, RPS12P23, HLA-DRA, TAGAP, TTLL13, LILRB5, FTLP2, CCR2, RGS2,
CD200R1, RP11-43D4.2, GRM1, MRPS30, HLA-DRB3, RPL12P41, AC091492.2, GDPD1, PTPRC, LAGE3P1, MAP3K8, LCP2, LACC1, C1QA, CYBB, RGS1, SAT1, RPL39P18, PF4V1, RP11-15H20.2, TPM3P4, AC007899.3, CEBPA, SAMSN1, MS4A7,
CSF2RA, SEC31B, HSPA8P16, MERTK, TLR4, RP11-159F24.2, SLC40A1, AC021016.7, C1QC, RPS11P6, TTYH2, RNF144A, CTA-268H5.9, RBBP6, MOGAT1, C1QB, GIMAP5, POU5F1P5, ABC7-42418200C9.1, SPNS3, IRF4, CEBPB, NKRF, ZSCAN9, AC005229.7,
NXT2, CD33, SLC25A33, ROBO2, MPEG1, BMS1P16, AIF1, AC005251.3, RP4-758J24.4, RPL5P7, PMF1, TDP2, MAFB, NPL, RPL15P21, NXF4, RP5-1056L3.3, RP1-34B20.4, TNFRSF4, IL3RA, FTL, HLA-DRB1, GHDC, SMOC1, LST1,
ICOSLG, TAF4, ACVRL1, RPLP2, RP11-15J10.1, TRIM66, IER5, AC023283.1, SESN1, U47924.6, CCDC152, HRH2, HLA-DQB1, RP11-685B14.1, TRIM34, ST3GAL1, RPSAP5, CD163L1, GCC1, NAIP, CLIC2, NFYAP1, GALT, ZNF835, SRGN,
TATDN3, TSPYL6, RPL10AP2, PREX1, RP11-1029F8.1, SULT1C4, EIF4EBP3, CHI3L2, STAB1, RP11-298C3.2, DOK2, OTUD6A, RP11-69L16.5, MTRF1LP1, REV1, RPL21P107, CHCHD2P3, CARD16, TUBBP9, RPL23P10, TPTE2P1, RP11-348H3.2, MTND6P3, COQ5, RPL9P28,
P4HA3, AC017080.1, FPGT-TNNI3K, MAF, PLD4, PPIL4, ADAP2, PDE6B, NFU1, SIGLEC7, RP11-366M4.17, MTND1P15, SNAI1, HERC4, SHE, AC092570.3, MRPL10, SIGLEC9, PRAMEF1, GLIPR1, CFAP418, RP11-15B17.2, CNBD1, CHRNG, NINJ2,
CST3, RP1-140K8.2, DPEP2, WBP1L, HLA-DMB, FAM151B, NR4A2, RNASE10, RP11-6J24.3, HSPA6, CPLX4, RP11-606M12.1, WT1, SEPTIN7P6, NAA35, N4BP2L1, ZNF236, RPL21P18, RP11-315D16.2, PPP1R8, TLR6, CCR1, ADAM1B, LRRC25, CXCL10,
RP11-566K19.12, SPG21, NFKB1, AKNA, WNT9B, RP11-301G23.1, GRAPL, JAML, TDRD6, PES1P2, CCDC198, AMD1P3, WASH7P, CCDC62, SMAP2, ZNRF2P2, MINDY4, HSPA1A, RP11-162A12.3, LAIR1, RP11-365H23.1, CACHD1, NOA1, SELENOP, RPL22P11,
TPCN2, HPCAL1, SPI1, IL23R, DRP2, LSM6, MB21D2, IL11RA, CLK1, WWP1, NACAP8, RP11-359H3.1, IMPA2, FBXL12, CXCL16, FAM81A, ECHDC2, GATM, SLC25A38, TTC31, RNASE6, WAS, MMP19, RPL37P2, HMGB1P1,
PFKFB3, NSMAF, ZFP1, SLC30A3, TNFRSF1B, NPHS1, PIP4P1, BID, NARF, CD14, TBC1D9, DNAJA4, FAM86B2, PMS2P2, AC129778.2, ARGFXP1, RPS10P14, CTC-543D15.1, RPL9P8, RP11-4M23.4, LCTL, HSPB1, RPL21P120, AARD, RP11-120B7.1
